TMPRSS9 (Homo sapiens): relations recorded in curated interaction databases

TMPRSS9 interacts with HNRNPH1 (BioGRID) [PMID 26760575].